oculomotor nuclear complex, left
Homo sapiens, Harmonizome dataset Allen Brain Atlas Adult Human Brain Tissue Gene Expression Profiles

Set type: tissue
Association: gene-tissue associations by differential expression of gene across tissues
Measurement: gene expression by microarray

High expression (1348):
PROM2, LOC341378, CCL25, GNRHR, FGA, BHLHA15, KRTAP8-1, CRKL, IHH, KRTAP19-4, TFE3, SNRNP70, CA5B, MRAS, CD27-AS1, TMED10P1, TNS3, TNS2, DNAJC7, CARTPT, RGMA, BORCS8, TTPA, DSCAM, CT45A1,
KLHL25, ASRGL1, MEIOB, C2orf72, DRD5, UCN, TFF3, FFAR4, SLC10A1, GABRP, BCL2, MNMIP1, GLUD1, CHDH, LINC01126, DMRTA2, MTND4P12, TBXAS1, KRTAP20-3, F8, ATP10B, LOC284412, CABLES1, ASB18, HABP4,
C6orf89, SSUH2, ITGA1, AGGF1, FADS1, MEX3D, HBB, FAM180A, ZBED1, TOMM20L, PCSK1, NFE2L1, EFNB1, CORO1B, TEKTL1, PLEKHO2, UTP14A, CREBRF, PSMA3, NDRG2, HBA1, EIF4BP3, CT45A6, FGFBP3, PEG10,
SYNJ2BP, SLC10A2, ATXN3L, SLC7A10, FADS2, DOLPP1, PPM1F, LOC145837, TAFA5, LARGE2, ELP5, HBA2, PLEKHA8P1, RPE65, GAREM2, DLX3, UGGT1, CDH2, PPP1R3C, MAST2, TMEM63B, ASB6, LINC00261, MB, LFNG,
KCNIP1, TCF7L1, LOC100129034, LOC79160, AXL, ATP6AP1L, TBC1D13, PLAU, GRAMD1C, FOXP4, TUBB1, TAF3, AMOT, MICALL2, APOBEC3D, RASL12, KRTAP10-7, IL15RA, HEYL, EGFEM1P, IRX4, HCG18, SHISA3, TTLL10, HTR3A,
MAGEB1, LOC401021, ENGASE, C1QL1, SASH1, LINC02914, NPNT, LLPH, CST7, CCDC9B, IRX5, DNAJA4, GPRC5D, SMARCA4, SPDL1, LINC02693, ARHGAP39, HBD, NID1, LOC284648, TEX46, PI3, MCFD2, LOC400553, ORMDL3,
A2ML1, SLC22A7, KIAA1549, LRRC52, NWD1, SNRPGP15, PCYOX1L, SPANXA2-OT1, NAT16, CD276, SOCS4, SDK2, ACOT13, PIK3AP1, POFUT2, ALDH2, MFN2, HDAC5, DYNLL2, ADGRG1, ACAD11, MYDGF, CDK11B, ARLN, FAM199X,
TADA3, DAG1, DBX2, ALAS2, RBM19, CARMN, OR2M4, DYTN, THOC6, RERE, CYP24A1, TRAM2-AS1, RCC1L, FGGY, UTS2, PXDN, FAR2P1, ANGPT4, ZNF853, ACBD5, CGB1, LOC100129455, USP24, TRIM66, DUSP13B,
GOLGA2, CLIC5, POU4F1, VEGFB, SENP5, AMER1, SLC39A12-AS1, MIMS1, ATP1B4, BIRC7, MCC, CHAT, MAPKAP1, FAM9B, NEIL2, SYNRG, PPP2R3B, ITGB5, PSD2, FAM193B, EBP, EGFR, KCTD10, ESRRB, KLK15,
DDR2, ENKUR, ENHO, CALCA, ZNF396, SLC7A5, CCDC50, VEGFA, ZZEF1, TMPRSS3, GNA12, GPC6, LINC01120, PPM1N, FLJ21408, GRIN3B, NGB, C5orf58, KRT78, PLEKHA3, ANKRD22, EIF4EBP2, INCA1, SPATS1, PNPLA3,
CDH6, C9orf152, ITPRIPL2, SYNM, OR5AP2, WBP1L, ZNF624, PTMS, BBS5, XPR1, LPP, CD79A, LCE1C, NRARP, HCG9, WDR27, TENT5A, EPAS1, TLE3, CCDC102A, KIFC3, PMP2, GPR78, DDA1, B3GAT1-DT,
VPS18, MROH7, NPHS2, HTATSF1, MPHOSPH8, C1QBP, TRIM69, HEATR1, NOP14-AS1, GATAD2A, EPM2A, OR52E8, C11orf96, SGSM1, FAM30A, HSPC081, ARL6IP6, SLAMF7, BCKDHB, C8orf82, FBXL19-AS1, CDRT4, CYP17A1, TOGARAM2, SHBG,
ABCD1, MAFF, KRTAP4-11, LPXN, CLASP1, HADHB, TLNRD1, JAK3, SLC6A11, ONECUT1, EPB41L1, UMAD1, CALCB, DCAF12L2, WWC1, CXCL3, RFX4, GOLIM4, TMEM100, CRH, FNDC3A, GPR17, PIN4, LOC100128843, FOXJ3,
PIF1, KRT7, TAPT1-AS1, CCDC191, STAG3, SHQ1, SLIT2, CCDC125, GUCD1, PCK1, FAM215A, CYP20A1, MUC3A, CD226, TRIM8, TNFRSF10A, SLC22A11, ARHGAP42, ANKS1A, KCTD21, TOR1AIP1, KRTAP5-1, SERPINE2, HMBOX1, RAB18,
ALMS1P1, SURF4, ZNF423, LOXL1, ECE2, ANKFY1, HRH4, GNAS, TFCP2L1, MAFK, MCCC2, ERP29, ARHGEF26, MINAR2, LMNB2, IL18R1, PGRMC2, ANTXR1, IFT54, CISH, KXD1, OR10A5, GLUD2, F2RL2, DNAH17,
N4BP3, SCARNA17, CCR7, WFDC10B, RGS5, KCNK5, LOC100288560, ADGRF2P, MTSS2, PSMC5, LSS, SHC1, TAS2R50, YBX2, TBC1D9B, SWSAP1, MAT2A, XRCC3, FANK1, LNPK, SLC12A7, OAS1, CSAG4, RREB1, LOC390705,
TASOR2, TRPM5, CYP3A4, DCAF4L2, PIMREG, CLEC10A, BMP3, GPATCH2L, PDGFRB, GOLGA8J, GPR3, KCNJ14, SPARC, RHBDF1, MBOAT2, ACTL8, GREB1L, MPZL1, DUSP18, SCG2, ONECUT2, SLC35G3, GUCY1B1, STAR, MAGEA6,
FZD4, PEA15, HPSE2, AK9, ZAN, MFSD8, FAM43B, PLXNA3, C15orf62, RAB13, PBX1, TRIOBP, FZD2, FAM216B, KRTAP3-1, SMIM10L2B, XIRP2, BCORP1, RUVBL1, SMIM10L2A, FITM2, RND3, SMARCC1, FAM114A1, FST,
PFKFB2, RBM22, LBH, ANGPT1, RBMS2, MRPL42P5, VANGL2, MMD2, C16orf82, IPO4, CTIF, PDGFD, ZC3H8, PPP1R10, ERCC6, PLK3, KIAA1328, HSPA9, HOOK3, ZC3H12C, MPZ, TGDS, ZFHX3, PPP2R5A, FAM167A,
LOC644450, PARD6G, EMP2, CCL19, TEDC2, TRIM15, OR2T34, PEX10, FGFR3, DGLUCY, ZNF516, ATP13A4, PNPLA1, MYO3A, NRG1, MTF1, CFAP47, GOLGA8EP, ACSM1, CST2, KMT5A, NR2F2, IRF2, VIM, UBE2O,
NXN, RPL34-DT, PSKH1, PRPH, AQP7P1, CCDC158, GCNT2, ACSBG1, COLEC10, ST8SIA6, FUT7, MAP3K19, EEIG1, MACF1, PADI6, PMFBP1, CBL, KLRB1, KDELR2, MOCS1, CDKN2A-AS1, NEK1, FOXR1, UBALD2, GTF2F2,
LSM12, LINC00479, MCAM, DMAC2L, NDUFAF7, FOXI1, BHMT2, ACADM, KLF14, CYB5R3, DEUP1, RPL23AP53, ZNF623, TUBB2B, ACLY, TMEM123, TBXA2R, IL17RD, ATP6V1G1, NOTCH3, RBMS1, NAGS, MAP2K7, EIF4G2, COL8A1,
NME9, HERC2P2, LOC100190986, PRUNE2, SMG6, IMPDH2, ITGA7, ANO9, HLA-DOB, FAM91A1, CMTM6, SIX1, TAF1, STARD3NL, SLC13A5, VAT1L, IPO8, C16orf78, ZNF707, ACSL5, TNPO1, LTBR, MIR3667HG, AUTS2, C12orf60,
STAT3, OR2W5, TRIL, GBE1, GRN, PDCD1, PTCHD4, BCL10, HSPB6, OTUD1, TP53INP2, ACP6, HMX1, IL4R, HNF1B, GLRX3, YAP1, NLRP4, LOC642852, CES1, GOLM2, KIF26A, PALLD, CD274, PRRX1,
AFDN, JMJD1C-AS1, HTR3C, PFDN2, SDC3, PPP6R1, PLSCR4, SPATC1, SARDH, ONECUT3, SNTA1, CARD6, DNAI4, PTPN11, FRMPD3, ENTREP3, SKP1, AHCYL1, LMAN1L, KCTD20, TAB2, RRAS2, GPR139, MTHFD2, MSMO1,
EIF3B, TNIP2, BCLAF3, CCDC66, FAM20A, ELAVL2, SLC46A1, CDC14B, FIBIN, XAF1, NOTUM, TMEM150A, OR10A2, LOC100131294, CACNG5, SOX3, RTL3, WNT2B, TTR, TMEM47, LINC00574, PML, LPIN3, LTO1, PCBD2,
SPHK2, MECOM, MYEOV, SSR2, VASP, OSTCP2, PCTP, SCN9A, TPP1, AK7, CERS1, GOLGA2P11, ACACB, SLC51B, ESYT2, ROM1, BTNL8, PODXL2, DENND11, ZSWIM8, TNS1, LINC01249, SH3BP4, RRAGC, ATP1B2,
LCE1E, ZNF688, ACTRT2, PIP, ODR4, CELF6, MANEAL, ARHGAP23, ANKRD52, RHPN2, SLC12A1, KLHL27, CHIA, SLC40A1, C5orf22, SPPL2C, SYS1, C17orf107, TAS2R41, ITGA5, PBXIP1, RSPRY1, OR10P1, ASAP3, PTPN21,
GLIPR1L2, DDAH2, KCNJ13, STX17-AS1, SGSH, TM2D3, ITGB1, ORAI1, FMC1, IRAK3, EN1, OTUD6A, HARS1, ACAD10, PHLDA1, MTFR1L, SLC7A14, ERBIN, ACSS3, CRB2, HDGFL2, NT5C2, HSDL2, INPPL1, NCBP2,
TACC3, DIPK1C, MYADML, PIPOX, OR5K3, SCPEP1, TPH1, SDC2, USP27X-DT, PADI4, HOXB13, SLC19A1, VWA7, SLC67A1-AS, BTN2A3P, GIMAP1, ZNF804A, TRIM49B, HIGD1B, AGO3, NAV2, HM13, CCDC127, CDH16, ADCYAP1R1,
EZR, NOTCH1, BBOX1, MN1, SULT1C4, IDH2, KCNV2, NEBL, PDK4, ZNF735, LIMCH1, WASHC2C, QRFP, TXNRD1, ASB1, GEM, PHF10, LRRC8A, ZFHX2, PLEKHN1, TAF8, CFAP97D1, IL23A, CEP164, SDE2,
TNNC1, KCNK13, XKRX, PINLYP, IRAK1, AKR1B10, ENAH, GLI3, FHIP2B, CEACAM1, TSLIG2, EPHA5-AS1, BCO2, SEMA6D, HIP1R, KCNE5, MCL1, PEAK1, HSD17B12, CDH20, SDC4, ABHD3, SCARF1, FBXO30, PTPRA,
LIMK2, GPC5, C6orf62, LRP1, OR5L2, MYBPC1, TRIM5, SCN4A, SUGT1, ALK, COX20, FTSJ3, GNRH2, TRPS1, CHI3L1, PRKD3, S100A10, NEK6, ADAM8, FAT1, CA12, SULT1C2, PIRT, DMRT1, MGC16275,
HIBCH, PHF8, ARHGEF15, EVI5, CUBN, RAB31, FGD5, CBFB, EFHB, SMO, OR2T6, GJA1, ISM1, CENPE, MYO7A, MIR100HG, CAST, CCDC163, ACER2, PPARA, KCNJ16, DCTN5, BCAR3, INHBA, LINC02716,
TEAD1, COA5, CFAP144P1, LOC643923, FOXL1, GPAM, GPER1, AVEN, RGS22, SPX, OSBPL11, C19orf18, LOC729305, LYLDT1, MROH5, CD59, MLEC, IAPP, RASSF4, CCNK, PMEPA1, EIF5AL1, SUPT20H, ANKRD11, GAB4,
IRAG1, ACP5, MTMR3, SCD5, KDSR, OR2T12, DNAAF9, TNIP1, CABP7, CCDC62, PLEKHA6, ZNF790, TAPBPL, GRP, PLA2G5, DCDC1, LMOD1, CDCA3, CRACD, PCDH15, SNHG14, HAND2, GPR149, ANK2, GASK1B,
FAM89A, LOH12CR2, AKNA, CR1, PGM3, SPIRE2, FLJ13224, MRO, MSH5, ZNF664, OR52R1, RET, HDAC7, BLOC1S5, AFDN-DT, HES1, TP53, GCAT, VDR, MARCHF10, TIMP3, PLIN5, EXOC3, SLC50A1, PCNX4,
DYNLT3, PDLIM5, NR0B2, FAM151A, TLCD2, OGDH, CARD9, RASSF9, KPNB1, NKIRAS1, JUND, ALDH18A1, PBLD, APOBEC3F, PERP, LINC01590, PCSK4, TMX4, LRP8, TAS2R39, ARSF, P2RX3, FYB2, CASKIN2, WNT4,
TXLNG, GIMAP2, ZNF324B, ZBTB37, EHF, SRGAP1, MSI2, SCAF1, LPO, RNF121, CD8A, RAB34, APOL6, OXTR, TMT1A, VSIG10, SUSD2, DAZAP1, PRKX, PHF12, USP35, IL1R1, SMIM14, HIC1, DCHS1,
H2AC20, RBBP8, POM121B, RIOX2, SEPTIN6, CKMT2, EIF3H, SLC25A15, PALM3, SEC62, LYPD1, CAAP1, RAB8B, CD24, DMGDH, PITPNC1, OR2H2, RAB29, FOXI3, GRTP1, MTHFR, RHOQ, C8orf74, PGPEP1, POMT2,
LUC7L, HEXA-AS1, IRX6, GTF2I, SPART, CDV3, TMEM143, TMEM176B, ABAT, PIM3, TAGLN2, PRPF4, RNF185, KCNC4, MBP, MPP2, OR6K2, ST13, C2orf66, ZNF217, P4HA1, CDHR1, OR3A1, CD151, CCDC8,
ZNF407-AS1, FBXO42, EHD4, LINC-PINT, PRELID3B, FOXF2, CIMIP6, MLF1, EPS8L1, CLGN, ILRUN, C6orf132, TSPAN12, SMCO4, HES5, FGFR4, ATG9B, SCUBE1, MGST1, RIPOR3, DIAPH3, CFC1, DIAPH1, IMPG2, LRRFIP2,
GPR179, MLPH, MAP4K4, EDNRB, CIRBP-AS1, TNFAIP6, POLR2M, KRT8P41, RAI1, FYCO1, GINS3, GPR37L1, NAP1L1, NOL8, VAV2, ZNF106, TLR10, ERAS, HEY2, PRND, DNAJC13, SALL3, HMGCS1, KRTAP19-8, AP4E1,
DLL1, TCIRG1, SLC6A13, NCR1, UBE4B, TNFRSF1A, NUDT3, HSD17B3, RORC, LIMS1, HOXC4, COL18A1, EFL1, SNX12, SSTR4, S100A6, HTRA3, WFS1, LOC494141, PRXL2B, MS4A15, FLT3LG, ACADVL, CCDC141, DSTNP3,
PLA2G1B, S100A5, CRTAP, CERK, TMBIM6, ZCCHC17, SLC16A3, LOC729088, ELF4, PEX11G, MUC12, CCDC159, ZSCAN1, ZNF71, MLLT1, VGF, CLCN5, SLC25A51, GABRG2, RIN2, CRCT1, MAP9, LARP7, PAICS, VAMP2,
CPT1A, ACTC1, SBDS, LOC284926, TXLNGY, HSPB8, TDRD10, SLC20A2, SIM2, FGF7, DHRS2, PNKP, TEX2, CGNL1, NPBWR2, APCDD1, PPP1R3D, CNTROB, CLIP2, GPX2, PARP14, GXYLT1, NTMT2, DLG5, LAMA1,
ABCC9, ECE1, SMG5, NLRP1, NCSTN, SNCG, WWTR1, QTRT2, HSPB1, STK33, TCP11L1, ZFP36L2, MALL, NBPF3, MDFI, FOXO4, ID4, ZCCHC24, AR, GPANK1, DNAAF19, BCL2L13, PPP1R11, IL17A, IL33,
SEMA5A, SAPCD2, IPO7, SIM1, ME1, PPIP5K2, PAFAH2, ZKSCAN2, NUTM2D, SDHCP2, DLK1, ODAM, ATP1A2, ACAA2, SAMD4B, TAF12, C19orf44, TPO, APLN, POTED, UBXN2A, ADAM12, NTSR2, RIN3, PTPN22,
DRC11, DPYSL5, MAPKAPK3, ZNF112, LOC100132306, KAT2B, CTTNBP2NL, CYB5R1, RPS27L, CRISPLD1, APOL4, FLYWCH2, ZNF609, DNM1P46, TNC, ZAR1, CYSRT1, PPP1R14B, TTN, TMEM119, LRP5L, C1QTNF7, ZBTB43, TUBG1, MAP4,
GSTCD, RAC3, INGX, LRRC72, MIR99AHG, CFAP300, P2RY14, OTOP2, CDC37, IFT74, RUNX3, FOXD1, CD28, DISP1, ZMAT3, MAFIP, TBX2, SIGMAR1, TWIST1, CEL, SPACDR, HYCC1, PRX, ZEB1, HSPA13,
NLRP9, FYTTD1, GNA13, SEMA3E, LGALS9B, SAMD4A, LRRC66, FCAMR, EFNA4, YES1, WASF2, KRTAP10-5, WDFY3-AS2, PLEKHG4, SPACA3, TSGA10, INKA1, RNFT2, PLCB3, ECEL1, SLC17A4, PCDH12, KRTAP19-5, TEX9, EXOSC6,
EIF5B, C1orf226, DIABLO, SLC6A4, RHOJ, DDC, GJB6, UNC119B, IQCH, TBCEL, SRP54, GUCY2GP, UCP2, DOCK6, KCTD7, ALDH4A1, GABRR1, GPX3, GPN1, ADH1C, CENPU, ITPK1, RNF126, SNAPC1, OR2T4,
ADGRL4, KCNJ10, HESX1, PARP9, CDK5R2, KMT2C, SAMD11, EVC, BBS4, SERPINA6, WDR38, FBXW8, ATP6V0E1, MSN, B3GNT8, HDGF, MAJIN, FOLR1, ANKRD18A, NTN1, ACTR8, CXCL12, HIF3A, RDH11, APOBEC3B,
ESF1, IRX3, EIF3A, NRAS, SPATA24, EPHA8, A4GALT, CMIP, CYP3A43, NEFL, IL17C, SNAP23, ST13P18, IL10RB, TYR, MBD2, CREB3L2, PHF1, TCF3, WASHC2A, CDC50A, ZNF229, LOC728100

Low expression (267):
INO80E, CEP162, ERCC1, ZNF879, LEFTY2, PEX7, CREG1, MRPL39, FBF1, EXO5, COMMD1, ZNF135, FBXW9, METTL13, PPM1D, TIGD1, CYP21A2, CXADRP3, COMMD10, H4C1, MRPL36, GEMIN6, CDK17, ODF2, PRKRA,
MBTPS2, SRR, ZNF329, CUTA, YAE1, SF3A3, REX1BD, ALG6, PARP6, H4C8, NEURL2, COQ6, POLR3C, NOA1, DNLZ, RFC2, NUP85, QSOX2, RNASEH2B, FBXO5, TPGS1, PRNP, HAX1, TPTE2P3, ALG10B,
GP9, NUP54, COX8A, RNF34, ACBD6, TOPBP1, POP4, SLC38A9, CCT7, KIF22, BOLA1, NRBF2, MZF1, ALG10, TMEM18, EXOSC4, H4C12, ENTR1P2, TSR3, CSE1L, NOL11, LURAP1, NDUFA11, EEF1DP3, PDE1A,
SLC33A1, MRPL57, VLDLR-AS1, ZNF883, TM9SF4, MALSU1, USO1, FEZ2, ERAL1, HDAC8, ALKBH3, MRPL44, UQCC4, GPN3, HINFP, ZP3, TMBIM4, EIF2B4, TLCD3A, PLGRKT, CSNK2B, MGC72080, NDUFB10, ZNF286A, CRTC1,
SLC33A2, EXOSC2, WDR18, FHIP2A, TSTD3P, ZRANB2, SDHAF1, MAGOHB, KBTBD7, MRPL14, ORC5, EMC8, KRT33B, CMTR1, FNIP2, MAP2K5, PCDHA5, CHCHD1, SFTPD, PCDHAC2, EEFSEC, COX7A2, CBLL1, RPP21, LOC391322,
S100A7, ATP5MF, COA3, USP48, YPEL5, TIMM17B, LAIR2, FLAD1, C1QL3, CDK5RAP1, NCBP2AS2, CSTF2, SAMD13, SURF2, MRPS22, RPP40, MRPL10, DMAP1, BECN1, MLX, VLDLR, CCDC138, COMMD7, FHIP1B, MRPS18A,
FRG1, ATP5MC2, POLD3, ADAT2, PIGB, H2BC8, LAGE3, AP1M2, NIP7, MISO1, CDCA8, NBN, DUSP2, GPAA1, C6orf120, RAE1, WDR74, SMIM8, SLC25A26, TRIAP1, C16orf86, CTU2, EFCAB3, BGLAP, ZNF7,
RNF123, ANKRD34A, NAA80, B3GAT3, EIF3L, CLPP, ZFAND2B, DMAC1, PRMT7, SMARCE1, DIRAS2, SCG5, UBE2E3, NDUFAF5, EIF4A3, TAF7, SUV39H2, ZBTB6, BACC1, DDT, NDUFA13, ZDHHC13, RPUSD1, MTO1, GTPBP2,
HPSE, CCNB2, POLR2I, SLC39A5, MDP1, MFF, XPO4, NRTN, CHMP2A, PSMB6, TET3, TCEAL8, IMPG1, UBTD2, MRPL28, STOML2, MAPKAPK5-AS1, EIF3K, OSTN, ZNF174, VIL1, WIPF3, API5, LOC400684, BYSL,
KHDC1L, MCRS1, TRAPPC12, ZNF134, BACH2, GSTA1, NUDT1, RAD23A, GADD45G, PALB2, HECW2, TM9SF2, PLAGL1, PCDHB10, SLC1A6, ATP5MC1, HBZ, DPEP1, SIX6, NAA10, LARP4B, APRT, TMEM126A, TMEM186, YEATS4,
TLE4, PAK1, CTSA, DCTN2, UBE2S, FLJ37035, SUGT1P3, SNRPA, RPA2, CCDC12, FAM209B, DGAT1, PCDHA1, RPF2, ZBTB24, PHKG2, MRPL48
